Organism: Homo sapiens
Source: Human Phenotype Ontology gene annotations

Genes with this phenotype in their diseases (1):
- POLR3A (RNA polymerase III subunit A): Wiedemann-Rautenstrauch syndrome (ORPHA:3455, occasional)

Phenotype: Wide penis
Distance between left and right side of the flaccid penis at the attachment to the skin above the pubic symphysis more than 2 standard deviations above the mean for age.
Identifier: HP:0030265
Parent terms: is a Abnormal penis morphology
